# GSK2636771

Organism: Homo sapiens
Source: Harmonizome dataset DGIdb Drug Targets 2026
Set type: drug
Association: protein-drug associations by data aggregation and curation
Measurement: association by data aggregation

Genes (16):
- PTEN (phosphatase and tensin homolog)
- PIK3C2G (phosphatidylinositol-4-phosphate 3-kinase catalytic subunit type 2 gamma)
- PIK3R4 (phosphoinositide-3-kinase regulatory subunit 4)
- PIK3R6 (phosphoinositide-3-kinase regulatory subunit 6)
- PIK3C2A (phosphatidylinositol-4-phosphate 3-kinase catalytic subunit type 2 alpha)
- PIK3C2B (phosphatidylinositol-4-phosphate 3-kinase catalytic subunit type 2 beta)
- PIK3C3 (phosphatidylinositol 3-kinase catalytic subunit type 3)
- PIK3R5 (phosphoinositide-3-kinase regulatory subunit 5)
- PIK3R3 (phosphoinositide-3-kinase regulatory subunit 3)
- PIK3R2 (phosphoinositide-3-kinase regulatory subunit 2)
- PIK3R1 (phosphoinositide-3-kinase regulatory subunit 1)
- PIK3CB (phosphatidylinositol-4,5-bisphosphate 3-kinase catalytic subunit beta)
- BRAF (B-Raf proto-oncogene, serine/threonine kinase)
- PIK3CD (phosphatidylinositol-4,5-bisphosphate 3-kinase catalytic subunit delta)
- PIK3CG (phosphatidylinositol-4,5-bisphosphate 3-kinase catalytic subunit gamma)
- PIK3CA (phosphatidylinositol-4,5-bisphosphate 3-kinase catalytic subunit alpha)

Link: https://dgidb.org/results?searchType=drug&searchTerms=GSK2636771
